ZNF362 (zinc finger protein 362)
Homo sapiens, ChEA3 tissue library, cervix

Content: genes co-expressed with the factor in samples of this tissue

Co-expressed genes (300):
TBCB MOSPD3 CRIP2 CALM3 SUFU INAFM1 HDAC11 MCRIP1 CXXC5 MAPK3 CYB5R3 SLC66A2 ALAD ALKBH7 ZBTB7A PRRX2 GSK3A ZNF862 CLTA SSBP3 CTXN1 PIK3R2 ZNF428 GNA12 RTL8C
LRRC15 HABP4 MEX3D RARG RAB35 RTN4RL1 TPRG1L TRIR GJD3 MEX3A SNN MRPL41 LAGE3 SECTM1 FAM89B THAP8 DDAH2 CCDC102A UBTD1 CADM4 MAP7D1 KEAP1 NKX2-1 PAFAH1B3 SHANK3
PTMS RAB5B CANT1 PGAP3 HNRNPUL1 SGCA CCDC107 SNPH EVI5L RABEP2 NICOL1 NRGN TESK1 OSR2 CCM2 FOXO6 NHERF1 TMEM160 ATP6V0C MAPKAPK2 FAM171A2 C1orf198 PIAS3 CAVIN3 HECTD3
JOSD2 MARCKSL1 ATOH8 LMO4 LDB1 TEF PRKD2 GPX4 MAP3K3 TBC1D10B UPK3B TRAPPC1 AC018755.16 CCDC85B OAF ZBTB4 TUBB6 FBLN5 EPHX1 MYO1C SPSB1 A3GALT2 ZBTB22 CTU1 CBFA2T3
PAK4 SLC44A2 ADD1 TLE1 HPD AGPAT3 LSM7 SPATC1L FZD1 HPCA AP2M1 FGFRL1 NKX2-8 ERG ZER1 GPR153 CHLSN TBC1D22A LRRC26 RP11-80H5.5 PRMT2 AL034550.1 RTN4R C1QTNF1 HOXD4
EHD2 HRCT1 CRAT PHF13 CDKN2A NUMBL SNTA1 ZNF574 MTSS2 TPM2 PDE6D RAB11B CLTB NUDT16L1 ERF RAB5C ERG28 CDR2 ATP6V0D1 TFPT GNAI2 SAP130 RTL8B LMAN2 RP11-342M3.2
STBD1 PNMA1 CYCSP6 POLDIP3 LRFN1 PRXL2B SOX18 S1PR5 DRAP1 SNCG HDLBP B4GAT1 C19orf81 RP11-529A4.4 FAM234A RP1-179P9.3 SP8 TLE5 SYT7 HSPB1 PRR7 GGT7 KPTN CRELD2 ROGDI
DRD4 TSPAN9 MARK4 HOMER3 RGS14 CAPNS1 C1orf21 LANCL2 AP1S1 NECTIN2 TBC1D10A MSRB3 MAPRE3 GLI2 PHF2 BCL9 GIPC1 KIF12 CYTH3 EMC6 CPLX1 SPPL3 PLD2 RTN2 TMEM63B
CRTAC1 FZD2 AC255361.1 ORMDL3 NME4 SPATS2L CARD19 DLX3 TOLLIP RIPK1 RTL5 YJU2 POP7 TACO1 GATA5 CCDC92 TOX2 ZFAND3 SLC39A3 RP5-1061H20.3 TBCC ALDH4A1 DTX3 EPHA4 SAMM50
TRIM26 DAB2IP TXN2 SLC37A1 PERM1 SDF2L1 PVRIG2P TRIM6-TRIM34 GIP EVA1B GLIS1 ARF1 CD81 G6PD PFN1 VPS37D CLPTM1 RAB3IL1 RBPMS2 EFNA2 ACTN4 CTD-2134P3.2 MLF2 USF2 AC003006.7
ARHGDIA ACKR3 TLN1 BEX3 DEDD2 DNPEP VPS37C AUTS2 GNL1 MZT2B SOX12 ATAT1 DNAL4 CCDC9 DPM3 AKT1S1 AC104532.2 BICRA TEAD2 AC009336.19 NXN LGALS1 DMBX1 FDXR CACNG4
PNKD CTD-2410N18.5 RPL36 GOLM1 TOB2 REEP6 NAB2 WBP2 DNMT3L AC009299.5 SYCE3 SH2B2 CNN2 POLR2L ECH1 ARHGEF1 BPIFB4 DHRSX CTD-3214H19.4 NDST1 TTYH3 KLF18 CEBPD PPP1R18 PRR12
